ADP transport (GO:0015866)
Homo sapiens, miEAA, GO Annotations indirect mature

microRNAs (86):
hsa-let-7b-5p, hsa-miR-1224-3p, hsa-miR-1236-3p, hsa-miR-1260a, hsa-miR-1260b, hsa-miR-1271-5p, hsa-miR-1305, hsa-miR-143-3p, hsa-miR-181a-5p, hsa-miR-181b-5p, hsa-miR-181c-5p, hsa-miR-181d-5p, hsa-miR-183-5p, hsa-miR-1909-3p, hsa-miR-1972, hsa-miR-205-5p, hsa-miR-2681-3p, hsa-miR-26b-5p, hsa-miR-27a-3p, hsa-miR-27b-3p, hsa-miR-3124-3p, hsa-miR-3151-5p, hsa-miR-331-3p, hsa-miR-335-3p, hsa-miR-335-5p,
hsa-miR-3611, hsa-miR-3616-5p, hsa-miR-3660, hsa-miR-373-3p, hsa-miR-374a-5p, hsa-miR-374b-5p, hsa-miR-375-3p, hsa-miR-378a-5p, hsa-miR-4262, hsa-miR-4267, hsa-miR-4270, hsa-miR-4275, hsa-miR-4433b-5p, hsa-miR-4441, hsa-miR-4447, hsa-miR-4450, hsa-miR-4457, hsa-miR-4472, hsa-miR-4526, hsa-miR-4691-5p, hsa-miR-4711-5p, hsa-miR-4770, hsa-miR-4775, hsa-miR-4793-5p, hsa-miR-4795-5p,
hsa-miR-491-5p, hsa-miR-501-5p, hsa-miR-513a-5p, hsa-miR-5196-3p, hsa-miR-532-3p, hsa-miR-551b-5p, hsa-miR-5684, hsa-miR-573, hsa-miR-590-3p, hsa-miR-595, hsa-miR-604, hsa-miR-6077, hsa-miR-6088, hsa-miR-647, hsa-miR-6511a-3p, hsa-miR-6511b-3p, hsa-miR-670-3p, hsa-miR-6722-3p, hsa-miR-6742-5p, hsa-miR-6750-3p, hsa-miR-6754-5p, hsa-miR-6780a-3p, hsa-miR-6792-3p, hsa-miR-6796-5p, hsa-miR-6857-5p,
hsa-miR-6881-3p, hsa-miR-7-5p, hsa-miR-7111-3p, hsa-miR-7112-3p, hsa-miR-8064, hsa-miR-877-3p, hsa-miR-889-5p, hsa-miR-92b-3p, hsa-miR-93-3p, hsa-miR-96-3p, hsa-miR-96-5p
